# regulation of ubiquitin-specific protease activity (GO:2000152)

Organism: Drosophila melanogaster
Source: FlyEnrichr library GO Biological Process GeneRIF Predicted zscore
Set type: genes predicted for the term from their co-expression with genes already linked to it

Genes (78):
mei-41, rno, dom, Smurf, Nipped-A, Gug, Blm, bel, mask, Polr2A, RhoGEF2, asp, Cenp-C, mld, Pi3K68D, jumu, Ranbp21, msps, rod, ana1, Mgtor, pps, nej, east, Tlk,
Fs(2)Ket, Uba1, Ptp69D, fs(1)h, Tollo, Mrtf, Klp10A, klar, mus101, E(bx), Mi-2, Nup358, DCP2, Rme-8, kto, H, mahe, pds5, kug, Sym, osa, hang, hop, hyd, PDZ-GEF,
Ubr3, Sec16, cmet, Nup98-96, dx, Ino80, Chd1, kis, woc, Girdin, Rok, skd, JIL-1, enok, Capr, BRWD3, Nup153, spen, mud, Pcl, rin, fwd, Dcr-1, rictor, Spc105R,
chif, Bruce, Map205
